Insulin Sensitivity
Homo sapiens, Harmonizome dataset DisGeNET Gene-Phenotype Associations

disease cluster belonging to disease group metabolic (Genetic Association Database)

Link: https://www.disgenet.org/browser/0/1/0/C0920563
Set type: phenotype
Association: gene-phenotype associations curated from genetic association studies
Measurement: genetic association by data aggregation from genome-wide association and other genetic association studies

Genes (62):
- ADIPOQ (adiponectin, C1Q and collagen domain containing)
- CCL2 (C-C motif chemokine ligand 2)
- HSD11B1 (hydroxysteroid 11-beta dehydrogenase 1)
- NOS3 (nitric oxide synthase 3)
- RETN (resistin)
- XBP1 (X-box binding protein 1)
- PRKAA2 (protein kinase AMP-activated catalytic subunit alpha 2)
- CD40 (CD40 molecule)
- NR4A3 (nuclear receptor subfamily 4 group A member 3)
- HMOX1 (heme oxygenase 1)
- CD163 (CD163 molecule)
- SOD2 (superoxide dismutase 2)
- IGFALS (insulin like growth factor binding protein acid labile subunit)
- SCD (stearoyl-CoA desaturase)
- IRS1 (insulin receptor substrate 1)
- LEP (leptin)
- FGF19 (fibroblast growth factor 19)
- INSR (insulin receptor)
- STS (steroid sulfatase)
- SIRT1 (sirtuin 1)
- SREBF2 (sterol regulatory element binding transcription factor 2)
- AHR (aryl hydrocarbon receptor)
- MC4R (melanocortin 4 receptor)
- PPARG (peroxisome proliferator activated receptor gamma)
- KCNJ11 (potassium inwardly rectifying channel subfamily J member 11)
- PLTP (phospholipid transfer protein)
- PRKAA1 (protein kinase AMP-activated catalytic subunit alpha 1)
- TNF (tumor necrosis factor)
- LIPC (lipase C, hepatic type)
- METRNL (meteorin like, glial cell differentiation regulator)
- GH1 (growth hormone 1)
- ITGAM (integrin subunit alpha M)
- NR4A1 (nuclear receptor subfamily 4 group A member 1)
- SLC2A4 (solute carrier family 2 member 4)
- PPARA (peroxisome proliferator activated receptor alpha)
- PTPN1 (protein tyrosine phosphatase non-receptor type 1)
- C3 (complement C3)
- KLF14 (KLF transcription factor 14)
- ADRB2 (adrenoceptor beta 2)
- MRC1 (mannose receptor C-type 1)
- HMGA1 (high mobility group AT-hook 1)
- CTF1 (cardiotrophin 1)
- PRKAR1A (protein kinase cAMP-dependent type I regulatory subunit alpha)
- GNAS (GNAS complex locus)
- ACACB (acetyl-CoA carboxylase beta)
- EGFR (epidermal growth factor receptor)
- IRS2 (insulin receptor substrate 2)
- IGFBP2 (insulin like growth factor binding protein 2)
- CD36 (CD36 molecule (CD36 blood group))
- CPE (carboxypeptidase E)
- AR (androgen receptor)
- PIK3R1 (phosphoinositide-3-kinase regulatory subunit 1)
- TRIB3 (tribbles pseudokinase 3)
- PTEN (phosphatase and tensin homolog)
- GPX3 (glutathione peroxidase 3)
- CD68 (CD68 molecule)
- LEPR (leptin receptor)
- CASP1 (caspase 1)
- SREBF1 (sterol regulatory element binding transcription factor 1)
- INS (insulin)
- NEIL1 (nei like DNA glycosylase 1)
- SELENOP (selenoprotein P)
